Male Infertility
Homo sapiens, miEAA, HMDD precursor

microRNAs (12):
hsa-mir-1302-2, hsa-mir-155, hsa-mir-1302-6, hsa-mir-1302-3, hsa-mir-1302-4, hsa-mir-1302-1, hsa-mir-663a, hsa-mir-1302-8, hsa-mir-1302-7, hsa-mir-1302-5, hsa-mir-210, hsa-mir-34b
